Phenotype: resistance to chemicals: decreased (octanoic acid) (part 2 of 2)
Species: Saccharomyces cerevisiae S288C
Database: Saccharomyces Genome Database phenotype annotations
Parent terms: is a resistance to chemicals: decreased

Genes whose perturbation gives this phenotype, continued:
- MRPL33: null, systematic mutation set, slight to moderate growth inhibition relative to wt PMID:38419072
- TOP1: null, systematic mutation set, slight to moderate growth inhibition relative to wt PMID:38419072
- OPI9: null, systematic mutation set, slight to moderate growth inhibition relative to wt PMID:38419072
- VPS9: null, systematic mutation set, slight to moderate growth inhibition relative to wt PMID:38419072
- CBS2: null, systematic mutation set, slight to moderate growth inhibition relative to wt PMID:38419072
- SAG1: null, systematic mutation set, slight to moderate growth inhibition relative to wt PMID:38419072
- ATG11: null, systematic mutation set, slight to moderate growth inhibition relative to wt PMID:38419072
- ALG12: null, systematic mutation set, slight to moderate growth inhibition relative to wt PMID:38419072
- COX14: null, systematic mutation set, slight to moderate growth inhibition relative to wt PMID:38419072
- BUR2 (Bur2p): null, systematic mutation set, slight to moderate growth inhibition relative to wt PMID:38419072
- NRP1: null, systematic mutation set, slight to moderate growth inhibition relative to wt PMID:38419072
- PEX32: null, systematic mutation set, slight to moderate growth inhibition relative to wt PMID:38419072
- YCL007C: null, systematic mutation set, slight to moderate growth inhibition relative to wt PMID:38419072
- YDL172C: null, systematic mutation set, slight to moderate growth inhibition relative to wt PMID:38419072
- GSF2: null, systematic mutation set, slight to moderate growth inhibition relative to wt PMID:38419072
- MRPS12 (mitochondrial 37S ribosomal protein uS12m MRPS12): null, systematic mutation set, slight to moderate growth inhibition relative to wt PMID:38419072
- AGP2: null, systematic mutation set, slight to moderate growth inhibition relative to wt PMID:38419072
- CSE2: null, systematic mutation set, slight to moderate growth inhibition relative to wt PMID:38419072
- FKS1 (1,3-beta-D-glucan synthase): null, systematic mutation set, slight to moderate growth inhibition relative to wt PMID:38419072
- YNL170W: null, systematic mutation set, slight to moderate growth inhibition relative to wt PMID:38419072
- CYM1 (pitrilysin family metalloprotease): null, systematic mutation set, slight to moderate growth inhibition relative to wt PMID:38419072
- MRP2: null, systematic mutation set, no growth observed relative to wt PMID:38419072
- EXO5: null, systematic mutation set, slight to moderate growth inhibition relative to wt PMID:38419072
- MRE11: null, systematic mutation set, slight to moderate growth inhibition relative to wt PMID:38419072
- RAV2: null, systematic mutation set, slight to moderate growth inhibition relative to wt PMID:38419072
- DEG1 (pseudouridine synthase DEG1): null, systematic mutation set, slight to moderate growth inhibition relative to wt PMID:38419072
- RPA49: null, systematic mutation set, slight to moderate growth inhibition relative to wt PMID:38419072
- GTR2: null, systematic mutation set, slight to moderate growth inhibition relative to wt PMID:38419072
- ERG24 (delta(14)-sterol reductase): null, systematic mutation set, slight to moderate growth inhibition relative to wt PMID:38419072
- MNN10: null, systematic mutation set, no growth observed relative to wt PMID:38419072
- YPT35: null, systematic mutation set, slight to moderate growth inhibition relative to wt PMID:38419072
- AFG3: null, systematic mutation set, slight to moderate growth inhibition relative to wt PMID:38419072
- MRPL51: null, systematic mutation set, slight to moderate growth inhibition relative to wt PMID:38419072
- VPS36: null, systematic mutation set, slight to moderate growth inhibition relative to wt PMID:38419072
- FRE8: null, systematic mutation set, slight to moderate growth inhibition relative to wt PMID:38419072
- LIP5: null, systematic mutation set, slight to moderate growth inhibition relative to wt PMID:38419072
- YMR031W-A: null, systematic mutation set, slight to moderate growth inhibition relative to wt PMID:38419072
- APQ13: null, systematic mutation set, slight to moderate growth inhibition relative to wt PMID:38419072
- ISA1: null, systematic mutation set, slight to moderate growth inhibition relative to wt PMID:38419072
- KSS1: null, systematic mutation set, slight to moderate growth inhibition relative to wt PMID:38419072
- POP2: null, systematic mutation set, slight to moderate growth inhibition relative to wt PMID:38419072
- MSY1: null, systematic mutation set, slight to moderate growth inhibition relative to wt PMID:38419072
- YGP1: null, systematic mutation set, slight to moderate growth inhibition relative to wt PMID:38419072
- GCR2: null, systematic mutation set, slight to moderate growth inhibition relative to wt PMID:38419072
- YGL007C-A: null, systematic mutation set, slight to moderate growth inhibition relative to wt PMID:38419072
- RPP1A: null, systematic mutation set, slight to moderate growth inhibition relative to wt PMID:38419072
- BUD23: null, systematic mutation set, slight to moderate growth inhibition relative to wt PMID:38419072
- SLM3: null, systematic mutation set, slight to moderate growth inhibition relative to wt PMID:38419072
- RPL31A (60S ribosomal protein eL31 RPL31A): null, systematic mutation set, slight to moderate growth inhibition relative to wt PMID:38419072
- ETR1: null, systematic mutation set, slight to moderate growth inhibition relative to wt PMID:38419072
- DRS2: null, systematic mutation set, slight to moderate growth inhibition relative to wt PMID:38419072
- RNR1: null, systematic mutation set, slight to moderate growth inhibition relative to wt PMID:38419072
- TUP1: null, systematic mutation set, no growth observed relative to wt PMID:38419072
- NAT3: null, systematic mutation set, slight to moderate growth inhibition relative to wt PMID:38419072
- YDL032W: null, systematic mutation set, slight to moderate growth inhibition relative to wt PMID:38419072
- YGR228W: null, systematic mutation set, slight to moderate growth inhibition relative to wt PMID:38419072
- ELP2: null, systematic mutation set, slight to moderate growth inhibition relative to wt PMID:38419072
- PRP18: null, systematic mutation set, no growth observed relative to wt PMID:38419072
- SAC7: null, systematic mutation set, slight to moderate growth inhibition relative to wt PMID:38419072
- YJL175W: null, systematic mutation set, slight to moderate growth inhibition relative to wt PMID:38419072
- TRP5: null, systematic mutation set, slight to moderate growth inhibition relative to wt PMID:38419072
- RPL43A: null, systematic mutation set, slight to moderate growth inhibition relative to wt PMID:38419072
- MNN2: null, systematic mutation set, slight to moderate growth inhibition relative to wt PMID:38419072
- GTF1: null, systematic mutation set, slight to moderate growth inhibition relative to wt PMID:38419072
- VPH2: null, systematic mutation set, slight to moderate growth inhibition relative to wt PMID:38419072
- ASC1: null, systematic mutation set, slight to moderate growth inhibition relative to wt PMID:38419072
- SNF2: null, systematic mutation set, slight to moderate growth inhibition relative to wt PMID:38419072
- RPS11A: null, systematic mutation set, slight to moderate growth inhibition relative to wt PMID:38419072
- MF(ALPHA)1: null, systematic mutation set, slight to moderate growth inhibition relative to wt PMID:38419072
- RRT2: null, systematic mutation set, slight to moderate growth inhibition relative to wt PMID:38419072
- MRT4: null, systematic mutation set, slight to moderate growth inhibition relative to wt PMID:38419072
- AIM22: null, systematic mutation set, slight to moderate growth inhibition relative to wt PMID:38419072
- YBR085C-A: null, systematic mutation set, slight to moderate growth inhibition relative to wt PMID:38419072
- TOM1: null, systematic mutation set, slight to moderate growth inhibition relative to wt PMID:38419072
- GTR1: null, systematic mutation set, no growth observed relative to wt PMID:38419072
- AMD1: null, systematic mutation set, slight to moderate growth inhibition relative to wt PMID:38419072
- MTF1: null, systematic mutation set, slight to moderate growth inhibition relative to wt PMID:38419072
- ELP4: null, systematic mutation set, slight to moderate growth inhibition relative to wt PMID:38419072
- MRPL36: null, systematic mutation set, slight to moderate growth inhibition relative to wt PMID:38419072
- YDR008C: null, systematic mutation set, slight to moderate growth inhibition relative to wt PMID:38419072
- FAA3: null, systematic mutation set, slight to moderate growth inhibition relative to wt PMID:38419072
- BEM1: null, systematic mutation set, slight to moderate growth inhibition relative to wt PMID:38419072
- SSO2: null, systematic mutation set, slight to moderate growth inhibition relative to wt PMID:38419072
- DAL81: null, systematic mutation set, slight to moderate growth inhibition relative to wt PMID:38419072
- GEM1: null, systematic mutation set, slight to moderate growth inhibition relative to wt PMID:38419072
- MRPL15: null, systematic mutation set, slight to moderate growth inhibition relative to wt PMID:38419072
- MSW1: null, systematic mutation set, slight to moderate growth inhibition relative to wt PMID:38419072
- IRC3 (double-stranded DNA-dependent ATPase): null, systematic mutation set, slight to moderate growth inhibition relative to wt PMID:38419072
- VPS29: null, systematic mutation set, slight to moderate growth inhibition relative to wt PMID:38419072
- ATP25: null, systematic mutation set, slight to moderate growth inhibition relative to wt PMID:38419072
- IRC13: null, systematic mutation set, slight to moderate growth inhibition relative to wt PMID:38419072
- GEP4: null, systematic mutation set, slight to moderate growth inhibition relative to wt PMID:38419072
- COQ1: null, systematic mutation set, slight to moderate growth inhibition relative to wt PMID:38419072
- MDM20 (Mdm20p): null, systematic mutation set, slight to moderate growth inhibition relative to wt PMID:38419072
- CTK2 (Ctk2p): null, systematic mutation set, slight to moderate growth inhibition relative to wt PMID:38419072
- VPS4: null, systematic mutation set, slight to moderate growth inhibition relative to wt PMID:38419072
- FES1: null, systematic mutation set, slight to moderate growth inhibition relative to wt PMID:38419072
- ARP8: null, systematic mutation set, slight to moderate growth inhibition relative to wt PMID:38419072
- CDC26: null, systematic mutation set, slight to moderate growth inhibition relative to wt PMID:38419072
- ATP11: null, systematic mutation set, slight to moderate growth inhibition relative to wt PMID:38419072
- AEP2: null, systematic mutation set, slight to moderate growth inhibition relative to wt PMID:38419072
- HTL1: null, systematic mutation set, slight to moderate growth inhibition relative to wt PMID:38419072
- YVH1 (tyrosine protein phosphatase YVH1): null, systematic mutation set, slight to moderate growth inhibition relative to wt PMID:38419072
- OST4: null, systematic mutation set, slight to moderate growth inhibition relative to wt PMID:38419072
- CSG2: null, systematic mutation set, no growth observed relative to wt PMID:38419072
- TUF1: null, systematic mutation set, slight to moderate growth inhibition relative to wt PMID:38419072
- EOS1: null, systematic mutation set, slight to moderate growth inhibition relative to wt PMID:38419072
- SWA2: null, systematic mutation set, slight to moderate growth inhibition relative to wt PMID:38419072
- MDM12: null, systematic mutation set, slight to moderate growth inhibition relative to wt PMID:38419072
- TFB5: null, systematic mutation set, slight to moderate growth inhibition relative to wt PMID:38419072
- RSM23: null, systematic mutation set, slight to moderate growth inhibition relative to wt PMID:38419072
- COX11: null, systematic mutation set, slight to moderate growth inhibition relative to wt PMID:38419072
- ZUO1: null, systematic mutation set, slight to moderate growth inhibition relative to wt PMID:38419072
- UBX2: null, systematic mutation set, slight to moderate growth inhibition relative to wt PMID:38419072
- IRC14: null, systematic mutation set, slight to moderate growth inhibition relative to wt PMID:38419072
- THP1: null, systematic mutation set, slight to moderate growth inhibition relative to wt PMID:38419072
- RRG9: null, systematic mutation set, slight to moderate growth inhibition relative to wt PMID:38419072
- MET7: null, systematic mutation set, slight to moderate growth inhibition relative to wt PMID:38419072
- DOT5 (thioredoxin peroxidase DOT5): null, systematic mutation set, slight to moderate growth inhibition relative to wt PMID:38419072
- YOR199W: null, systematic mutation set, slight to moderate growth inhibition relative to wt PMID:38419072
- UAF30: null, systematic mutation set, slight to moderate growth inhibition relative to wt PMID:38419072
- SOM1 (Som1p): null, systematic mutation set, slight to moderate growth inhibition relative to wt PMID:38419072
- ERG2: null, systematic mutation set, no growth observed relative to wt PMID:38419072
- SRB2: null, systematic mutation set, slight to moderate growth inhibition relative to wt PMID:38419072
- AVL9: null, systematic mutation set, slight to moderate growth inhibition relative to wt PMID:38419072
- MSK1 (lysine--tRNA ligase MSK1): null, systematic mutation set, slight to moderate growth inhibition relative to wt PMID:38419072
- IES6: null, systematic mutation set, no growth observed relative to wt PMID:38419072
- RPL1B: null, systematic mutation set, no growth observed relative to wt PMID:38419072
- YML012C-A: null, systematic mutation set, slight to moderate growth inhibition relative to wt PMID:38419072
- MRPL24: null, systematic mutation set, slight to moderate growth inhibition relative to wt PMID:38419072
- YJR018W: null, systematic mutation set, slight to moderate growth inhibition relative to wt PMID:38419072
- YDR431W: null, systematic mutation set, slight to moderate growth inhibition relative to wt PMID:38419072
- MRS1: null, systematic mutation set, slight to moderate growth inhibition relative to wt PMID:38419072
- SPF1: null, systematic mutation set, no growth observed relative to wt PMID:38419072
- SPT20: null, systematic mutation set, slight to moderate growth inhibition relative to wt PMID:38419072
- PKR1: null, systematic mutation set, slight to moderate growth inhibition relative to wt PMID:38419072
- MNN9: null, systematic mutation set, no growth observed relative to wt PMID:38419072
- NBP2: null, systematic mutation set, slight to moderate growth inhibition relative to wt PMID:38419072
- ARO7: null, systematic mutation set, slight to moderate growth inhibition relative to wt PMID:38419072
- DHH1: null, systematic mutation set, slight to moderate growth inhibition relative to wt PMID:38419072
- ADH1: null, systematic mutation set, no growth observed relative to wt PMID:38419072
- DSS1: null, systematic mutation set, slight to moderate growth inhibition relative to wt PMID:38419072
- AIT1: null, systematic mutation set, slight to moderate growth inhibition relative to wt PMID:38419072
- HDA2: null, systematic mutation set, slight to moderate growth inhibition relative to wt PMID:38419072
- SSQ1: null, systematic mutation set, slight to moderate growth inhibition relative to wt PMID:38419072
- YHR086W-A: null, systematic mutation set, slight to moderate growth inhibition relative to wt PMID:38419072
- PPT2: null, systematic mutation set, slight to moderate growth inhibition relative to wt PMID:38419072
- ATP2: null, systematic mutation set, slight to moderate growth inhibition relative to wt PMID:38419072
- SSP2: null, systematic mutation set, slight to moderate growth inhibition relative to wt PMID:38419072
- KTI11: null, systematic mutation set, slight to moderate growth inhibition relative to wt PMID:38419072
- BRO1: null, systematic mutation set, slight to moderate growth inhibition relative to wt PMID:38419072
- TRK1: null, systematic mutation set, slight to moderate growth inhibition relative to wt PMID:38419072
- MRPL49 (mitochondrial 54S ribosomal protein bL21m MRPL49): null, systematic mutation set, slight to moderate growth inhibition relative to wt PMID:38419072
- ARL1: null, systematic mutation set, slight to moderate growth inhibition relative to wt PMID:38419072
- TAF14 (TATA-binding protein-associated factor TAF14): null, systematic mutation set, slight to moderate growth inhibition relative to wt PMID:38419072
- AIM10: null, systematic mutation set, slight to moderate growth inhibition relative to wt PMID:38419072
- TMA23: null, systematic mutation set, slight to moderate growth inhibition relative to wt PMID:38419072
- MRPL8 (mitochondrial 54S ribosomal protein bL17m MRPL8): null, systematic mutation set, slight to moderate growth inhibition relative to wt PMID:38419072
- RPS24A: null, systematic mutation set, slight to moderate growth inhibition relative to wt PMID:38419072
- YHR175W-A: null, systematic mutation set, slight to moderate growth inhibition relative to wt PMID:38419072
- YJR114W: null, systematic mutation set, slight to moderate growth inhibition relative to wt PMID:38419072
- MRPL20: null, systematic mutation set, slight to moderate growth inhibition relative to wt PMID:38419072
- NUP133: null, systematic mutation set, slight to moderate growth inhibition relative to wt PMID:38419072
- VMA21: null, systematic mutation set, slight to moderate growth inhibition relative to wt PMID:38419072
- RRG7: null, systematic mutation set, slight to moderate growth inhibition relative to wt PMID:38419072
- STP1: null, systematic mutation set, slight to moderate growth inhibition relative to wt PMID:38419072
- RAI1: null, systematic mutation set, slight to moderate growth inhibition relative to wt PMID:38419072
- ILM1: null, systematic mutation set, slight to moderate growth inhibition relative to wt PMID:38419072
- POR1: null, systematic mutation set, slight to moderate growth inhibition relative to wt PMID:38419072
- YJL120W: null, systematic mutation set, slight to moderate growth inhibition relative to wt PMID:38419072
- REF2: null, systematic mutation set, slight to moderate growth inhibition relative to wt PMID:38419072
- MED1: null, systematic mutation set, slight to moderate growth inhibition relative to wt PMID:38419072
- SET3: null, systematic mutation set, slight to moderate growth inhibition relative to wt PMID:38419072
- YGL235W: null, systematic mutation set, slight to moderate growth inhibition relative to wt PMID:38419072
- YBL094C: null, systematic mutation set, slight to moderate growth inhibition relative to wt PMID:38419072
- MIP1: null, systematic mutation set, slight to moderate growth inhibition relative to wt PMID:38419072
- YDR433W: null, systematic mutation set, slight to moderate growth inhibition relative to wt PMID:38419072
- YLR198C: null, systematic mutation set, slight to moderate growth inhibition relative to wt PMID:38419072
- SAC3: null, systematic mutation set, no growth observed relative to wt PMID:38419072
- LAS21: null, systematic mutation set, slight to moderate growth inhibition relative to wt PMID:38419072
- YBL100C: null, systematic mutation set, no growth observed relative to wt PMID:38419072
- SNF1: null, systematic mutation set, slight to moderate growth inhibition relative to wt PMID:38419072
- CBF1 (Cbf1p): null, systematic mutation set, slight to moderate growth inhibition relative to wt PMID:38419072
- LAT1: null, systematic mutation set, slight to moderate growth inhibition relative to wt PMID:38419072
- VPS74: null, systematic mutation set, slight to moderate growth inhibition relative to wt PMID:38419072
- IPK1: null, systematic mutation set, slight to moderate growth inhibition relative to wt PMID:38419072
- ARG82: null, systematic mutation set, no growth observed relative to wt PMID:38419072
- ELO2: null, systematic mutation set, no growth observed relative to wt PMID:38419072
- CAL4: null, systematic mutation set, slight to moderate growth inhibition relative to wt PMID:38419072
- MSG5: null, systematic mutation set, slight to moderate growth inhibition relative to wt PMID:38419072
- PET54 (Pet54p): null, systematic mutation set, slight to moderate growth inhibition relative to wt PMID:38419072
- MRPS5: null, systematic mutation set, slight to moderate growth inhibition relative to wt PMID:38419072
- THO2: null, systematic mutation set, no growth observed relative to wt PMID:38419072
- SOD1: null, classical genetics PMID:20851956
- ERG5: null, systematic mutation set, slight to moderate growth inhibition relative to wt PMID:38419072
- BUD31: null, systematic mutation set, slight to moderate growth inhibition relative to wt PMID:38419072
- BEM4: null, systematic mutation set, slight to moderate growth inhibition relative to wt PMID:38419072
- YNL171C: null, systematic mutation set, slight to moderate growth inhibition relative to wt PMID:38419072
- GON7: null, systematic mutation set, no growth observed relative to wt PMID:38419072
- ALG3: null, systematic mutation set, slight to moderate growth inhibition relative to wt PMID:38419072
- HDA3: null, systematic mutation set, slight to moderate growth inhibition relative to wt PMID:38419072
- MRPL38: null, systematic mutation set, slight to moderate growth inhibition relative to wt PMID:38419072
- YIM2: null, systematic mutation set, slight to moderate growth inhibition relative to wt PMID:38419072
- SUR1: null, systematic mutation set, no growth observed relative to wt PMID:38419072
- CYS4: null, systematic mutation set, slight to moderate growth inhibition relative to wt PMID:38419072
- YKL118W: null, systematic mutation set, slight to moderate growth inhibition relative to wt PMID:38419072
- ATP23: null, systematic mutation set, slight to moderate growth inhibition relative to wt PMID:38419072
- AIM4: null, systematic mutation set, slight to moderate growth inhibition relative to wt PMID:38419072
- UFO1: null, systematic mutation set, slight to moderate growth inhibition relative to wt PMID:38419072
- CHO1: null, systematic mutation set, slight to moderate growth inhibition relative to wt PMID:38419072
- VMA1: null, systematic mutation set, slight to moderate growth inhibition relative to wt PMID:38419072
- STE5: null, systematic mutation set, slight to moderate growth inhibition relative to wt PMID:38419072
- RSA1: null, systematic mutation set, slight to moderate growth inhibition relative to wt PMID:38419072
- YKL169C: null, systematic mutation set, slight to moderate growth inhibition relative to wt PMID:38419072
- BIK1 (Bik1p): null, systematic mutation set, slight to moderate growth inhibition relative to wt PMID:38419072
- NUP84: null, systematic mutation set, slight to moderate growth inhibition relative to wt PMID:38419072
- BUD13 (Bud13p): null, systematic mutation set, slight to moderate growth inhibition relative to wt PMID:38419072
- SIN4: null, systematic mutation set, slight to moderate growth inhibition relative to wt PMID:38419072
- SLM4: null, systematic mutation set, no growth observed relative to wt PMID:38419072
- VPS63: null, systematic mutation set, slight to moderate growth inhibition relative to wt PMID:38419072
- HPA2: null, systematic mutation set, slight to moderate growth inhibition relative to wt PMID:38419072
- AGE1: null, systematic mutation set, slight to moderate growth inhibition relative to wt PMID:38419072
- REI1: null, systematic mutation set, slight to moderate growth inhibition relative to wt PMID:38419072
- SPR6: null, systematic mutation set, slight to moderate growth inhibition relative to wt PMID:38419072
- HDA1: null, systematic mutation set, slight to moderate growth inhibition relative to wt PMID:38419072
- GAS1: null, systematic mutation set, slight to moderate growth inhibition relative to wt PMID:38419072
- BIL1: null, systematic mutation set, slight to moderate growth inhibition relative to wt PMID:38419072
- DBF2: null, systematic mutation set, slight to moderate growth inhibition relative to wt PMID:38419072
- BEM2: null, systematic mutation set, slight to moderate growth inhibition relative to wt PMID:38419072
- RDI1: null, systematic mutation set, slight to moderate growth inhibition relative to wt PMID:38419072
- RPB4: null, systematic mutation set, slight to moderate growth inhibition relative to wt PMID:38419072
- RPL27A: null, systematic mutation set, slight to moderate growth inhibition relative to wt PMID:38419072
- HMO1: null, systematic mutation set, slight to moderate growth inhibition relative to wt PMID:38419072
- SHE4: null, systematic mutation set, no growth observed relative to wt PMID:38419072
- YEL045C: null, systematic mutation set, no growth observed relative to wt PMID:38419072
- GUP1: null, systematic mutation set, slight to moderate growth inhibition relative to wt PMID:38419072
- VMA5: null, systematic mutation set, slight to moderate growth inhibition relative to wt PMID:38419072
- MTC1: null, systematic mutation set, slight to moderate growth inhibition relative to wt PMID:38419072
- VMA3 (H(+)-transporting V0 sector ATPase subunit c): null, systematic mutation set, slight to moderate growth inhibition relative to wt PMID:38419072
- CTK3: null, systematic mutation set, slight to moderate growth inhibition relative to wt PMID:38419072
- ISA2: null, systematic mutation set, slight to moderate growth inhibition relative to wt PMID:38419072
- MGA2: null, systematic mutation set, slight to moderate growth inhibition relative to wt PMID:38419072
- ELP6: null, systematic mutation set, slight to moderate growth inhibition relative to wt PMID:38419072
- PDR3: null, classical genetics PMID:20851956
- KCS1: null, systematic mutation set, slight to moderate growth inhibition relative to wt PMID:38419072
- HOF1 (formin-binding protein HOF1): null, systematic mutation set, slight to moderate growth inhibition relative to wt PMID:38419072
